Organism: Homo sapiens
Source: Harmonizome dataset Sanger Dependency Map Cancer Cell Line Proteomics
Set type: cell line
Association: gene-cell line associations by differential expression of genes across cell lines
Measurement: protein expression by mass spectrometry

Higher abundance (99):
- PFDN4 (prefoldin subunit 4)
- USP39 (ubiquitin specific peptidase 39)
- ANXA1 (annexin A1)
- HEXIM1 (HEXIM P-TEFb complex subunit 1)
- NDRG3 (NDRG family member 3)
- EIF1 (eukaryotic translation initiation factor 1)
- LARP1B (La ribonucleoprotein 1B)
- DPY30 (dpy-30 histone methyltransferase complex regulatory subunit)
- TFG (trafficking from ER to golgi regulator)
- NAPG (NSF attachment protein gamma)
- WWC1 (WW and C2 domain containing 1)
- SNAPC4 (small nuclear RNA activating complex polypeptide 4)
- PRDX5 (peroxiredoxin 5)
- MUC16 (mucin 16, cell surface associated)
- PCDH7 (protocadherin 7)
- CD74 (CD74 molecule)
- SELPLG (selectin P ligand)
- YAP1 (Yes1 associated transcriptional regulator)
- UAP1 (UDP-N-acetylglucosamine pyrophosphorylase 1)
- KRR1 (KRR1 small subunit processome component)
- ALDH1A1 (aldehyde dehydrogenase 1 family member A1)
- SAMD4B (sterile alpha motif domain containing 4B)
- MLF2 (myeloid leukemia factor 2)
- SMPD1 (sphingomyelin phosphodiesterase 1)
- RPS6KA1 (ribosomal protein S6 kinase A1)
- METTL1 (methyltransferase 1, tRNA methylguanosine)
- PTMS (parathymosin)
- SKP1 (S-phase kinase associated protein 1)
- MRGBP (MRG domain binding protein)
- RRP36 (ribosomal RNA processing 36)
- PSMD2 (proteasome 26S subunit ubiquitin receptor, non-ATPase 2)
- TWSG1 (twisted gastrulation BMP signaling modulator 1)
- SNCA (synuclein alpha)
- MPHOSPH10 (M-phase phosphoprotein 10)
- CRIP1 (cysteine rich protein 1)
- YJU2 (YJU2 splicing factor homolog)
- PCNP (PEST proteolytic signal containing nuclear protein)
- TUBB6 (tubulin beta 6 class V)
- IFIH1 (interferon induced with helicase C domain 1)
- EGLN1 (egl-9 family hypoxia inducible factor 1)
- DHX36 (DEAH-box helicase 36)
- MTRF1L (mitochondrial translation release factor 1 like)
- TMSB10 (thymosin beta 10)
- MORF4L1 (mortality factor 4 like 1)
- MAGEA4 (MAGE family member A4)
- CPOX (coproporphyrinogen oxidase)
- YTHDC1 (YTH N6-methyladenosine RNA binding protein C1)
- EIF1B (eukaryotic translation initiation factor 1B)
- GJA1 (gap junction protein alpha 1)
- MME (membrane metalloendopeptidase)
- ISYNA1 (inositol-3-phosphate synthase 1)
- LARP4 (La ribonucleoprotein 4)
- TPM3 (tropomyosin 3)
- CDC6 (cell division cycle 6)
- NIT2 (nitrilase family member 2)
- UTP14A (UTP14A small subunit processome component)
- MT-ATP8 (mitochondrially encoded ATP synthase 8)
- WDR55 (WD repeat domain 55)
- NFU1 (NFU1 iron-sulfur cluster scaffold)
- SERPINB2 (serpin family B member 2)
- HSPA9 (heat shock protein family A (Hsp70) member 9)
- ICAM1 (intercellular adhesion molecule 1)
- NUDCD2 (NudC domain containing 2)
- ATG5 (autophagy related 5)
- NDUFAB1 (NADH:ubiquinone oxidoreductase subunit AB1)
- TIMCC (TIM double twin CX3C motif chaperone)
- M6PR (mannose-6-phosphate receptor, cation dependent)
- SRCAP (Snf2 related CREBBP activator protein)
- SAP30BP (SAP30 binding protein)
- SFN (stratifin)
- MANF (mesencephalic astrocyte derived neurotrophic factor)
- LMO7 (LIM domain 7)
- RALBP1 (ralA binding protein 1)
- NFATC2IP (nuclear factor of activated T cells 2 interacting protein)
- KANK1 (KN motif and ankyrin repeat domains 1)
- ZNF384 (zinc finger protein 384)
- DNAJB14 (DnaJ heat shock protein family (Hsp40) member B14)
- TDRKH (tudor and KH domain containing)
- MID1 (midline 1)
- CALR (calreticulin)
- PHYH (phytanoyl-CoA 2-hydroxylase)
- TFPI (tissue factor pathway inhibitor)
- HLTF (helicase like transcription factor)
- C12orf57 (chromosome 12 open reading frame 57)
- SLC38A2 (solute carrier family 38 member 2)
- LAMB2 (laminin subunit beta 2)
- NFKB2 (nuclear factor kappa B subunit 2)
- RPS3P1 (ribosomal protein S3 pseudogene 1)
- CXADR (CXADR cell adhesion molecule)
- TMEM41B (transmembrane protein 41B)
- PRKCI (protein kinase C iota)
- OTUD5 (OTU deubiquitinase 5)
- PFDN5 (prefoldin subunit 5)
- RPS6KB2 (ribosomal protein S6 kinase B2)
- HSDL1 (hydroxysteroid dehydrogenase like 1)
- CHCHD5 (coiled-coil-helix-coiled-coil-helix domain containing 5)
- EIF2A (eukaryotic translation initiation factor 2A)
- TRAPPC1 (trafficking protein particle complex subunit 1)
- ACO1 (aconitase 1)

Lower abundance (97):
RAB27A NBAS SACK1D DPM1 AHNAK2 ERGIC2 ITPK1 COMT PSMG1 HSD17B7 RPS6KA3 RAPH1 ERGIC1 PITPNA LRRC1 DBT NFKBIB MARCKS XRN1 SYP APOOL GANAB NDUFB8 BPNT1 CDK2AP1
GMPR2 COMMD9 CYBA SUDS3 WDR82 BICD2 APOE TRAPPC2L ACYP2 GNAQ PIGK VLDLR POP7 RXRB EPB41L5 RBM26 RYBP CAMSAP1 UBAC2 IRF6 DDX60 FHOD1 NDE1 CSNK2B RDH11
TJP2 POLA1 BANP ARL8A PHF14 VAC14 INTS4 ERP44 MLKL PFKM TMOD2 ESRP1 DNAJC16 LAMTOR2 LMCD1 LAMTOR3 HAUS1 OXCT1 LGALS3BP TBCD SELENOF DIS3L2 EDEM3 PHACTR4 PANX1
BRD7 LRRC8A HDHD2 CAPN7 EXOC8 CLIP2 OSBPL2 RABL3 RAB5A PGM2L1 MUL1 IFT140 UBN1 OSMR EHD1 CLTCL1 DYNLL1 CLN5 TRA2A PMM1 PPT1 ARHGEF1

Gene set: A427
Link: https://cellmodelpassports.sanger.ac.uk/passports/SIDM00810
